CD4+T-Cell Response in Celiac Disease
Homo sapiens, Enrichr library Elsevier Pathway Collection

Set type: genes taking part in a curated pathway
Resource: http://www.transgene.ru/disease-pathways/

Genes (91):
- AKT1 (AKT serine/threonine kinase 1)
- BCL10 (BCL10 immune signaling adaptor)
- CARD11 (caspase recruitment domain family member 11)
- CD247 (CD247 molecule)
- CD28 (CD28 molecule)
- CD3D (CD3 delta subunit of T-cell receptor complex)
- CD3E (CD3 epsilon subunit of T-cell receptor complex)
- CD3G (CD3 gamma subunit of T-cell receptor complex)
- CD4 (CD4 molecule)
- CD40LG (CD40 ligand)
- CD74 (CD74 molecule)
- CD80 (CD80 molecule)
- CD86 (CD86 molecule)
- CTLA4 (cytotoxic T-lymphocyte associated protein 4)
- FCER1G (Fc epsilon receptor Ig)
- FYN (FYN proto-oncogene, Src family tyrosine kinase)
- GATA3 (GATA binding protein 3)
- GRAP2 (GRB2 related adaptor protein 2)
- GRB2 (growth factor receptor bound protein 2)
- ICOS (inducible T cell costimulator)
- IFNG (interferon gamma)
- IFNGR1 (interferon gamma receptor 1)
- IFNGR2 (interferon gamma receptor 2)
- IL12A (interleukin 12A)
- IL12B (interleukin 12B)
- IL12RB1 (interleukin 12 receptor subunit beta 1)
- IL12RB2 (interleukin 12 receptor subunit beta 2)
- IL18 (interleukin 18)
- IL18R1 (interleukin 18 receptor 1)
- IL18RAP (interleukin 18 receptor accessory protein)
- IL1B (interleukin 1 beta)
- IL1R1 (interleukin 1 receptor type 1)
- IL1RAP (interleukin 1 receptor accessory protein)
- IL2 (interleukin 2)
- IL21 (interleukin 21)
- IL27 (interleukin 27)
- IL27RA (interleukin 27 receptor subunit alpha)
- IL2RA (interleukin 2 receptor subunit alpha)
- IL2RB (interleukin 2 receptor subunit beta)
- IL2RG (interleukin 2 receptor subunit gamma)
- IL4 (interleukin 4)
- IL4R (interleukin 4 receptor)
- IL6 (interleukin 6)
- IRAK1 (interleukin 1 receptor associated kinase 1)
- IRAK4 (interleukin 1 receptor associated kinase 4)
- ITPR1 (inositol 1,4,5-trisphosphate receptor type 1)
- JAK1 (Janus kinase 1)
- JAK2 (Janus kinase 2)
- JAK3 (Janus kinase 3)
- LAT (linker for activation of T cells)
- LCK (LCK proto-oncogene, Src family tyrosine kinase)
- LCP2 (lymphocyte cytosolic protein 2)
- MAF (MAF bZIP transcription factor)
- MALT1 (MALT1 paracaspase)
- MAP2K1 (mitogen-activated protein kinase kinase 1)
- MAP2K2 (mitogen-activated protein kinase kinase 2)
- MAP2K7 (mitogen-activated protein kinase kinase 7)
- MAP3K1 (mitogen-activated protein kinase kinase kinase 1)
- MAP3K14 (mitogen-activated protein kinase kinase kinase 14)
- MAP3K7 (mitogen-activated protein kinase kinase kinase 7)
- MAP3K8 (mitogen-activated protein kinase kinase kinase 8)
- MAPK1 (mitogen-activated protein kinase 1)
- MAPK14 (mitogen-activated protein kinase 14)
- MAPK3 (mitogen-activated protein kinase 3)
- MAPK9 (mitogen-activated protein kinase 9)
- MYD88 (MYD88 innate immune signal transduction adaptor)
- NCK1 (NCK adaptor protein 1)
- NFKBIA (NFKB inhibitor alpha)
- PAK1 (p21 (RAC1) activated kinase 1)
- PDCD1 (programmed cell death 1)
- PDPK1 (3-phosphoinositide dependent protein kinase 1)
- PLCG1 (phospholipase C gamma 1)
- PRKCQ (protein kinase C theta)
- PTPN6 (protein tyrosine phosphatase non-receptor type 6)
- PTPRC (protein tyrosine phosphatase receptor type C)
- RAF1 (Raf-1 proto-oncogene, serine/threonine kinase)
- RHOA (ras homolog family member A)
- SOS1 (SOS Ras/Rac guanine nucleotide exchange factor 1)
- STAT1 (signal transducer and activator of transcription 1)
- STAT3 (signal transducer and activator of transcription 3)
- STAT4 (signal transducer and activator of transcription 4)
- STAT5A (signal transducer and activator of transcription 5A)
- STAT6 (signal transducer and activator of transcription 6)
- TBX21 (T-box transcription factor 21)
- TGM2 (transglutaminase 2)
- TRA (T cell receptor alpha locus)
- TRAF6 (TNF receptor associated factor 6)
- TRB (T cell receptor beta locus)
- TYK2 (tyrosine kinase 2)
- VAV3 (vav guanine nucleotide exchange factor 3)
- ZAP70 (zeta chain of T cell receptor associated protein kinase 70)
